Disease: hypomyelinating leukodystrophy 18
Species: Rattus norvegicus
Database: Alliance of Genome Resources disease annotations
Description: A hypomyelinating leukodystrophy characterized by onset of global developmental delay in infancy or early childhood that has material basis in homozygous or compound heterozygous mutation in the DEGS1 gene on chromosome 1q42.
Identifier: DOID:0070399
Synonyms: DEGS1-RELATED CONDITION; HLD18
Parent terms: is a autosomal recessive disease; is a hypomyelinating leukodystrophy
Evidence codes: IEA electronic annotation

Associated genes (3):
- Degs1l2 (delta(4)-desaturase, sphingolipid 1 like 2): implicated via orthology, IEA based on DEGS1 (Hsa)
- Degs1l1 (delta(4)-desaturase, sphingolipid 1 like 1): implicated via orthology, IEA based on DEGS1 (Hsa)
- Degs1 (delta(4)-desaturase, sphingolipid 1): implicated via orthology, IEA based on DEGS1 (Hsa)
